Organism: Homo sapiens
Source: DoRothEA, low-confidence levels D and E
Confidence scale: A (highest, curated) to E (lowest, predicted from motifs or co-expression)

Confidence E, positive mode of regulation (245):
ABCA5, ABCA7, ABCF3, ACAD8, ADAM10, ADPGK, AGAP6, AGO3, ALG6, ANGEL2, ANKHD1-EIF4EBP3, ANKRD49, AP1G2, ARAP2, ARFIP2, ARHGAP27, ARHGEF1, ATAD5, ATP13A1, ATP6V1C2, ATXN3, B4GALNT2, BCL2L15, BID, BORA,
C3orf62, CAPZA1, CARD8, CASP10, CASP2, CASP8, CCDC17, CCDC18, CCDC62, CCDC88C, CCNE2, CCNL2, CD46, CDK11A, CDK5R1, CDK5RAP3, CEPT1, CHMP4A, CIAO2A, CLEC2D, CNDP1, CNOT9, CNPY2, COA1, COASY,
CPSF4, CRLF3, CRYGS, CXorf38, DCAF4L1, DEF6, DENND2D, DMTF1, EDEM1, EPHA1, ESR2, ETNK1, EZH2, FAM135A, FAM229A, FANCD2, FANCI, FHDC1, FHOD1, FKBP11, GARIN1A, GBP5, GCNA, GNL3, GPHRA,
GPHRB, GPRIN3, GPS2, GRK2, GSDMB, GUSB, HAUS8, HELLS, HIP1R, HNRNPA2B1, HNRNPH1, HS3ST3B1, HYPK, ICA1, IKBKB, IKZF3, INTS6L, IRAK4, KDM4C, KIAA0319L, KNTC1, LARP4B, LAT, LBHD1, LCOR,
LIG1, LIMK2, LRCH4, LSM8, LSMEM1, LUC7L3, MAPK13, MDM4, MEGF11, MGAT4A, MICB, MITD1, MKRN2OS, MOGS, MPZL3, MREG, MSANTD2, MSL3, MSS51, MTA2, MTFR2, MTG1, MYO5C, MYO6, NBEAL2,
NEK8, NETO2, NFATC2IP, NKTR, NLRC5, NUDT5, NUP50, ODF2L, ORC2, ORC6, ORMDL1, OSBPL3, OVGP1, PABPC1L, PAN3, PARP12, PARVG, PASK, PAXBP1, PBX4, PCF11, PCNX3, PI4K2B, PLK1, PNN,
POGLUT1, POLE2, PON3, PPHLN1, PRAM1, PRKD2, PRKX, PRP4K, PRPF38B, PRPF39, PTBP1, PTPN2, RAP2C, RAPGEF5, RASA2, RBM17, RC3H1, RESF1, RNF149, RNF32, RPS6KB2, RREB1, SAPCD1, SEMA4D, SEPTIN8,
SFT2D1, SHTN1, SLC25A13, SLC25A17, SLC25A23, SLC30A7, SLC38A9, SLC5A9, SLC71A2, SLC8B1, SLTM, SMC6, SNX14, SPAG5, SPDYA, SRSF2, STIM2, STK38, STX3, SULT1A3, SYTL1, TAOK2, TASOR, TDG, TECPR1,
TEPSIN, TET3, TIA1, TMC6, TMEM179B, TMEM243, TMEM41B, TP53AIP1, TRAF3IP3, TRIB2, TRIM56, TRIM59, TSEN54, TTC13, TTC19, TXK, TYK2, TYW5, UBXN8, USF1, USP3, USP45, USPL1, VCPKMT, WDFY2,
WDR37, WDR62, ZBTB40, ZC3H11A, ZCCHC8, ZDHHC13, ZDHHC6, ZFC3H1, ZNF121, ZNF124, ZNF141, ZNF195, ZNF224, ZNF276, ZNF37A, ZNF431, ZNF655, ZNF675, ZNF700, ZNF761

Transcription factor: NFE2L3 (NFE2 like bZIP transcription factor 3)
